Organism: Gallus gallus
Source: Gene Ontology annotations
Aspect: biological process
Evidence codes: IBA biological aspect of ancestor; IEA electronic annotation

Genes annotated directly (1):
- WEE2: involved in, IBA; IEA

GO term: regulation of meiosis I
Any process that modulates the rate, frequency, or extent of meiosis I, a cell cycle process comprising the steps by which a cell progresses through the first phase of meiosis, in which cells divide and homologous chromosomes are paired and segregated from each other, producing two daughter cells.
Identifier: GO:0060631
Parent terms: is a regulation of meiotic nuclear division
Regulates: regulates meiosis I
